Respiratory Tract Diseases
Homo sapiens, Enrichr library DisGeNET

Set type: genes associated with a disease
Resource: https://www.disgenet.org

Genes (57):
- ABCA3 (ATP binding cassette subfamily A member 3)
- ACE (angiotensin I converting enzyme)
- ALB (albumin)
- ALOX5 (arachidonate 5-lipoxygenase)
- BPI (bactericidal permeability increasing protein)
- CD14 (CD14 molecule)
- CFTR (CF transmembrane conductance regulator)
- CYSLTR1 (cysteinyl leukotriene receptor 1)
- CYSLTR2 (cysteinyl leukotriene receptor 2)
- DAPK1 (death associated protein kinase 1)
- DNAH11 (dynein axonemal heavy chain 11)
- F2RL1 (F2R like trypsin receptor 1)
- FCN2 (ficolin 2)
- FUT3 (fucosyltransferase 3 (Lewis blood group))
- GABPA (GA binding protein transcription factor subunit alpha)
- IFNA1 (interferon alpha 1)
- IFNA13 (interferon alpha 13)
- IFNG (interferon gamma)
- IL10 (interleukin 10)
- IL13 (interleukin 13)
- IL4 (interleukin 4)
- KMT2A (lysine methyltransferase 2A)
- LRRN2 (leucine rich repeat neuronal 2)
- LTC4S (leukotriene C4 synthase)
- LYPD4 (LY6/PLAUR domain containing 4)
- MAPK8 (mitogen-activated protein kinase 8)
- MBL2 (mannose binding lectin 2)
- MBL3P (mannose-binding lectin family member 3, pseudogene)
- MMP1 (matrix metallopeptidase 1)
- MT-CO1 (mitochondrially encoded cytochrome c oxidase I)
- MT-CO2 (mitochondrially encoded cytochrome c oxidase II)
- MUC1 (mucin 1, cell surface associated)
- MUC2 (mucin 2, oligomeric mucus/gel-forming)
- MUC5AC (mucin 5AC, oligomeric mucus/gel-forming)
- NFE2L2 (NFE2 like bZIP transcription factor 2)
- NKX2-1 (NK2 homeobox 1)
- PBRM1 (polybromo 1)
- PEPD (peptidase D)
- PHOX2B (paired like homeobox 2B)
- PIK3CD (phosphatidylinositol-4,5-bisphosphate 3-kinase catalytic subunit delta)
- PLF (Pulmonary function)
- PTGS1 (prostaglandin-endoperoxide synthase 1)
- PTGS2 (prostaglandin-endoperoxide synthase 2)
- SARS1 (seryl-tRNA synthetase 1)
- SERPINA1 (serpin family A member 1)
- SFTPA1 (surfactant protein A1)
- SFTPA2 (surfactant protein A2)
- SFTPB (surfactant protein B)
- SFTPC (surfactant protein C)
- SGSM3 (small G protein signaling modulator 3)
- TLR3 (toll like receptor 3)
- TNF (tumor necrosis factor)
- TRPV4 (transient receptor potential cation channel subfamily V member 4)
- TSLP (thymic stromal lymphopoietin)
- TXN (thioredoxin)
- TXNRD1 (thioredoxin reductase 1)
- UGT1A1 (UDP glucuronosyltransferase family 1 member A1)
